Organism: Drosophila melanogaster
Source: Alliance of Genome Resources disease annotations
Evidence codes: IEA electronic annotation

Associated genes (2):
- Tak1 (TGF-beta activated kinase 1): marker via orthology, IEA based on MAP3K7 (Hsa)
- Takl1 (Tak1-like 1): marker via orthology, IEA based on MAP3K7 (Hsa)

Disease: benign hypertensive renal disease
Identifier: DOID:11520
Synonyms: hypertensive renal disease, benign, without mention of renal failure
Parent terms: is a renal hypertension
